PC(o-18:2(9Z,12Z)/18:2(9Z,12Z))
Homo sapiens, Harmonizome dataset HMDB Metabolites of Enzymes

Link: http://www.hmdb.ca/metabolites/HMDB13435
Set type: metabolite
Association: protein-metabolite associations by manual literature curation
Measurement: association by literature curation

Genes (44):
- ATP10A (ATPase phospholipid transporting 10A (putative))
- ATP10B (ATPase phospholipid transporting 10B (putative))
- ATP10D (ATPase phospholipid transporting 10D (putative))
- ATP11A (ATPase phospholipid transporting 11A)
- ATP11B (ATPase phospholipid transporting 11B (putative))
- ATP11C (ATPase phospholipid transporting 11C (ATP11C blood group))
- ATP8A1 (ATPase phospholipid transporting 8A1)
- ATP8A2 (ATPase phospholipid transporting 8A2)
- ATP8B1 (ATPase phospholipid transporting 8B1)
- ATP8B2 (ATPase phospholipid transporting 8B2)
- ATP8B3 (ATPase phospholipid transporting 8B3)
- ATP8B4 (ATPase phospholipid transporting 8B4 (putative))
- ATP9A (ATPase phospholipid transporting 9A)
- CEPT1 (choline/ethanolamine phosphotransferase 1)
- CHPT1 (choline phosphotransferase 1)
- LCAT (lecithin-cholesterol acyltransferase)
- LPCAT1 (lysophosphatidylcholine acyltransferase 1)
- LPCAT2 (lysophosphatidylcholine acyltransferase 2)
- LPCAT3 (lysophosphatidylcholine acyltransferase 3)
- LRAT (lecithin retinol acyltransferase)
- PCTP (phosphatidylcholine transfer protein)
- PLA2G10 (phospholipase A2 group X)
- PLA2G12A (phospholipase A2 group XIIA)
- PLA2G1B (phospholipase A2 group IB)
- PLA2G2A (phospholipase A2 group IIA)
- PLA2G2C (phospholipase A2 group IIC)
- PLA2G2D (phospholipase A2 group IID)
- PLA2G2E (phospholipase A2 group IIE)
- PLA2G2F (phospholipase A2 group IIF)
- PLA2G3 (phospholipase A2 group III)
- PLA2G4A (phospholipase A2 group IVA)
- PLA2G5 (phospholipase A2 group V)
- PLD1 (phospholipase D1)
- PLD2 (phospholipase D2)
- PLD3 (phospholipase D family member 3)
- PLD4 (phospholipase D family member 4)
- PLSCR1 (phospholipid scramblase 1)
- PLSCR2 (phospholipid scramblase 2)
- PLSCR3 (phospholipid scramblase 3)
- PLSCR4 (phospholipid scramblase 4)
- PLSCR5 (phospholipid scramblase family member 5)
- PLTP (phospholipid transfer protein)
- SGMS1 (sphingomyelin synthase 1)
- SGMS2 (sphingomyelin synthase 2)
